Top 500 up genes for SARS-CoV-2 infection in Rhesus macaques at Group 3 dose in PBMCs at 2 DPI from GSE156701
Homo sapiens, Enrichr library COVID-19 Related Gene Sets 2021

Study: GSE156701
Set type: gene sets from coronavirus studies: infection signatures, host interactors and screen hits
Resource: https://maayanlab.cloud/covid19/

Genes (474):
ABHD6, ACO1, ACSL3, ACTRT3, ADA, ADAMTSL4, ADAP2, ADAR, AGRN, AIF1, AIFM1, AKR1A1, ALDH3A2, ALDH3B1, ALPK1, ANXA4, APOBEC3A, APOBEC3B, APOBEC3C, APOBEC3G, APOBEC3H, APOL2, APOL6, APTX, ARAP2,
ARHGEF3, ARMCX1, ASPHD2, ATF3, ATP13A1, B3GNT7, BAK1, BARD1, BATF2, BATF3, BAZ1A, BCL2L14, BST2, C1GALT1C1, C1QA, C1QB, C1QC, C2, CACNA1A, CACNA1D, CAPN2, CARD16, CASP1, CASP5, CBR1,
CCDC51, CCL22, CCL8, CCR5, CCRL2, CD164, CD200R1L, CD274, CD2AP, CD300E, CD33, CD68, CDC6, CDK17, CHD1, CHMP5, CHRNA5, CHSY1, CIMAP1B, CISH, CITED2, CLCN4, CLEC2B, CLEC7A, CMPK2,
CNP, COPS4, CORO2A, CPEB3, CSF1, CST3, CTNNBL1, CTPS1, CTSC, CUL1, CX3CR1, CXCL10, CYP27A1, DAPP1, DCPS, DDX19B, DDX3X, DDX60, DDX60L, DEK, DHRS9, DHX58, DHX8, DNPEP, DOCK4,
DOCK7, DPP3, DPY19L4, DPYSL2, DRAP1, DTL, DTX3L, DYNLT1, EBPL, EFR3A, EHD4, EIF2AK2, ENO1, EPS8, EPSTI1, ERAP2, ERP29, ETV7, EXT1, FABP5, FAHD1, FAM111A, FAM216B, FAM76A, FAS,
FBXO44, FBXO6, FCGR3B, FDPS, FGFBP2, FHAD1, FIBP, FKBP11, FMR1, FPR3, FTSJ1, FUBP3, GALK1, GANC, GBP1, GBP2, GBP3, GBP6, GCH1, GFI1, GIMAP1, GIMAP4, GIMAP6, GIMAP8, GINS3,
GLCE, GLS, GM2A, GMPPA, GNB4, GPC1, GPR84, GSDMD, GZMA, GZMB, HAPLN3, HAUS1, HDHD3, HELZ2, HERC5, HERC6, HES4, HIRA, HK1, HOOK3, HSH2D, HSPA12B, HYCC1, ICAM1, IDH3A,
IDI1, IDO1, IFI16, IFI27, IFI35, IFI44, IFI44L, IFI6, IFIH1, IFIT1, IFIT2, IFIT3, IFIT5, IFITM1, IFITM2, IGFBP4, IL12RB2, IL15RA, IL17RC, IL18BP, IL1RN, IL27, IQSEC2, IRF5, IRF7,
IRF8, ISG15, ISG20, KAT2A, KCNMA1, KEAP1, KLRD1, KPNB1, KPTN, LAP3, LGALS3BP, LGALS8, LIG1, LILRB1, LILRB5, LIPA, LMO2, LRRK1, LSM2, LTA4H, LY6E, LYSMD2, MAD2L2, MAFB, MAN1A1,
MARCKS, MCEE, MDH2, MDK, MED17, MEF2A, MGAT1, MICALL2, MICB, MILR1, MINPP1, MKNK1, MOB3C, MOCOS, MOV10, MPHOSPH10, MPZL1, MR1, MRPL17, MRPL24, MRPL40, MRPL46, MRPS11, MS4A2, MS4A4A,
MS4A7, MSRA, MT1E, MT2A, MTHFD1L, MTX1, MVB12A, MVK, MX1, MX2, MYO7B, MYOF, NAGK, NAPA, NCOA7, NDUFA9, NHLRC3, NKG7, NLRC5, NMI, NMUR1, NOC4L, NR1H3, NSUN2, NUB1,
NUDT8, NUPR1, OAS1, OAS2, OAS3, OASL, OGFR, OSBPL1A, OSGIN1, OSR2, P2RX7, P2RY14, P2RY6, PAK3, PAQR8, PARP10, PARP11, PARP12, PARP14, PARP15, PARP9, PATL1, PCGF5, PCSK1N, PDCD1LG2,
PDIA6, PEAK1, PGPEP1, PHACTR2, PHF11, PHLDA2, PHLDA3, PI4K2B, PIK3AP1, PIM2, PLA1A, PLA2G15, PLA2G4C, PLAC8, PLEK, PLLP, PLSCR1, PMAIP1, PML, PNPT1, PODXL, PON2, POP4, POR, PPA1,
PPM1J, PPM1K, PRF1, PRPF3, PSMA2, PSMA3, PSMB10, PSMB5, PSMB8, PSMB9, PSME1, PSME2, PTGIR, PTK2B, PTPRO, RAB44, RAD9A, RBCK1, RBM43, RDM1, RDX, RFK, RGL1, RHBDF2, RIGI,
RIN2, RIPK1, RIPK2, RIPK3, RNF138, RNF170, RNF19B, RNH1, ROGDI, RPF2, RPS6KC1, RRBP1, RSAD2, RSPH9, RTP4, RUVBL2, S100P, S1PR5, SAMD4A, SAMD9, SAMHD1, SASH1, SCIMP, SCIN, SCLT1,
SDC3, SDF2L1, SEC24D, SEMA4D, SERPINB9, SERPING1, SFXN3, SIAH2, SIGLEC1, SIGLEC14, SLAMF7, SLC18B1, SLC22A4, SLC2A8, SLC38A5, SLC39A1, SLC43A3, SLC46A1, SLC67A1, SLFN11, SLFN13, SLFN5, SMARCA5, SNTB1, SNX10,
SNX2, SOCS1, SP100, SP110, SP140L, SPATS2L, SRGAP2, ST3GAL4, STAT1, STAT2, STK3, SUMF1, TANK, TAP1, TDRD7, TESK2, TFEC, TFG, TIFAB, TIGIT, TIMELESS, TIPARP, TK1, TLR2, TLR7,
TMCC3, TMEM106A, TMEM109, TMEM123, TMEM140, TMEM255A, TMEM51, TMEM53, TMEM62, TMPRSS2, TNFRSF18, TNFRSF21, TNFSF10, TNFSF13B, TNK2, TOR1B, TRAFD1, TRANK1, TREX1, TRIL, TRIM14, TRIM21, TRIM22, TRIM25, TRIM26,
TRIM38, TRIM5, TRIM6, TYMP, UBE2J1, UBE2L6, UCHL3, UNC93B1, USP18, USP25, USP42, VAMP5, VCPIP1, VMO1, WDR18, WHAMM, XAF1, XPNPEP1, XRN1, ZBP1, ZCCHC2, ZDHHC14, ZNFX1, ZNG1C
